Gene list: TLE2
Species: Homo sapiens
Database: Harmonizome dataset Pathway Commons Protein-Protein Interactions
Description: transducin-like enhancer of split 2.  (NCBI Entrez Gene Database, 7089)
Link: http://www.ncbi.nlm.nih.gov/gene/7089
Set type: interacting protein
Association: protein-protein associations from low-throughput or high-throughput protein-protein interaction data
Measurement: association by data aggregation

Genes (35):
- BARHL1 (BarH like homeobox 1)
- COP1 (COP1 E3 ubiquitin ligase)
- CUL4A (cullin 4A)
- CUL4B (cullin 4B)
- DDB1 (damage specific DNA binding protein 1)
- DTL (denticleless E3 ubiquitin protein ligase adapter)
- EED (embryonic ectoderm development)
- EMX2 (empty spiracles homeobox 2)
- FOXA3 (forkhead box A3)
- GRWD1 (glutamate rich WD repeat containing 1)
- H3-3A (H3.3 histone A)
- HES1 (hes family bHLH transcription factor 1)
- HMGB1 (high mobility group box 1)
- LEF1 (lymphoid enhancer binding factor 1)
- MSX1 (msh homeobox 1)
- MSX2 (msh homeobox 2)
- NUDC (nuclear distribution C, dynein complex regulator)
- PAX9 (paired box 9)
- PRDM1 (PR/SET domain 1)
- RUNX1 (RUNX family transcription factor 1)
- SMAD1 (SMAD family member 1)
- SMAD4 (SMAD family member 4)
- SMU1 (SMU1 DNA replication regulator and spliceosomal factor)
- SUMO1 (small ubiquitin like modifier 1)
- TCF7L1 (transcription factor 7 like 1)
- TCF7L2 (transcription factor 7 like 2)
- TLE1 (TLE family member 1, transcriptional corepressor)
- TLE3 (TLE family member 3, transcriptional corepressor)
- TLX3 (T cell leukemia homeobox 3)
- UBC (ubiquitin C)
- UTY (ubiquitously transcribed tetratricopeptide repeat containing, Y-linked)
- VENTX (VENT homeobox)
- WDR26 (WD repeat domain 26)
- WDR82 (WD repeat domain 82)
- XIAP (X-linked inhibitor of apoptosis)
